Blood thyroid stimulating hormone analysis
Homo sapiens, DisGeNET, all sources

UMLS: C0696098
Class: Laboratory Procedure

Score 0.1 to 0.3 (6):
PDE8B VAV3 XKR4 ANO5 MICOS10 PTCSC2
